# Oligo L5-6 OPALIN LDLRAP1 - Brain

Organism: Homo sapiens
Source: Enrichr library HuBMAP ASCTplusB augmented 2022
Set type: marker genes of a cell type
Resource: https://hubmapconsortium.github.io/ccf-asct-reporter/

Genes (103):
HCN1 SLC24A2 SYNPR GPIHBP1 CAMK2A MAL SOHLH1 DLG2 ERMN AK5 APOD MAG NECAB1 AQP4 GABRA4 KCNJ10 RPH3A KCNC2 UNC13C MT3 CTNNA3 LGI3 TMEM144 ASPA FAM107A
CARNS1 MYBPC1 SOWAHA GABRA1 SFTPC GPR37L1 RAPGEF4 KLHL32 ARPP21 GABRG1 CNDP1 TCEAL6 KCNJ9 GJB6 KLK6 PPP2R2C SPOCK3 HAPLN2 TMEM235 SV2B GRM3 ACSL6 GABRB2 RNF219_AS1 CABP1
TNR SEPTIN4 FA2H CPNE6 PRR18 PEX5L CDH19 RASGRF1 MOG SEC14L5 CNTNAP4 TMEM229A CCK SLCO1A2 HLF GJB1 MOBP CREG2 WIF1 VSTM2B SLC5A11 PTGDS SLC39A12 SCN2B ETNPPL
BCAS1 PLP1 CACNG3 VSNL1 SPARCL1 MRO KCNT1 NTSR2 KRT222 CLCA4 RP11-404G16.2 AIFM3 GDA OPALIN ERICH3 SLC1A2 OMG LOC105376917 CMTM5 HTR5A NKX6-2 SLC60A1 SYN2 TF RASAL1
MBP HHATL KCNA1
